Organism: Danio rerio
Source: ZFIN single-gene phenotypes, by affected structure or process
Aspect: biological process

Genes whose perturbation gives this phenotype (12):
- arnt2 (aryl hydrocarbon receptor nuclear translocator 2): (quality) arnt2<m1055> (TU) ZDB-PUB-060606-1
- manf (mesencephalic astrocyte-derived neurotrophic factor): (disrupted) WT + MO2-manf + MO3-manf ZDB-PUB-120822-5
- unm_t30163: (quality) unm_t30163<t30163> (TU) ZDB-PUB-060606-1
- unm_t30298: (quality) unm_t30298<t30298> (TU) ZDB-PUB-060606-1
- unm_t30311: (quality) unm_t30311<t30311> (TU) ZDB-PUB-060606-1
- unm_t30344: (quality) unm_t30344<t30344> (TU) ZDB-PUB-060606-1
- unm_t30366: (quality) unm_t30366<t30366> (TU) ZDB-PUB-060606-1
- unm_t30395: (quality) unm_t30395<t30395> (TU) ZDB-PUB-060606-1
- unm_t30396: (quality) unm_t30396<t30396> (TU) ZDB-PUB-060606-1
- unm_t30564: (quality) unm_t30564<t30564> (TU) ZDB-PUB-060606-1
- unm_t30580: (quality) unm_t30580<t30580> (TU) ZDB-PUB-060606-1
- unm_t30597: (quality) unm_t30597<t30597> (TU) ZDB-PUB-060606-1

Further genes annotated to more specific terms (1):
- th (tyrosine hydroxylase)

Phenotype: dopamine metabolic process
The chemical reactions and pathways involving dopamine, a catecholamine neurotransmitter and a metabolic precursor of noradrenaline and adrenaline.
Identifier: GO:0042417
Synonyms: dopamine metabolism
Parent terms: is a catecholamine metabolic process
Child terms with annotated genes: dopamine biosynthetic process (1)
